Gene list: HP_COMPULSIVE_BEHAVIORS
Species: Homo sapiens
Database: MSigDB 2026.2.Hs, Human Phenotype Ontology
Description: Compulsive behaviors. Behavior that consists of repetitive acts, characterized by the feeling that one \has to\ perform them, while being aware that these acts are not in line with one's overall goal. []
Exact source: HP:0000722

Members (173):
KDM4B, TMEM270, CARS1, SLC6A4, AFF2, EMC10, PSEN1, SETD5, COASY, HDAC8, SIN3B, KICS2, USP7, GRIA1, TREM2, SCN9A, SLC45A1, NAV3, MAU2, PDGFB, GABRG2, AP1G1, TBL2, HCN1, SNRPN,
GABRA1, PUF60, GTF2IRD1, GNB1, SMC3, FOXP1, NR4A2, UBE3A, MED12, SLC6A17, CEP152, PIDD1, TLK2, UBAP2L, NKX2-1, NR2F1, SLITRK1, SPTBN1, MLXIPL, GABRD, NIPBL, SQSTM1, VCP, METTL27, TRRAP,
HDAC4, SCN1B, JARID2, UBR5, TIAM1, MAPK1, PCDH19, OCRL, RAD21, EIF4H, NFIA, CHD7, NDN, HNRNPH2, VPS37D, FRYL, RAI1, SLC32A1, ADCY5, ADGRV1, MAGEL2, KMT5B, SEMA3E, CPA6, DNAJC30,
CRKL, TMEM106B, SMC1A, ARID1B, VPS13A, KCTD17, DMPK, ELN, ASCC3, FGF13, SGSM3, KCNN2, PRRT2, HTR2A, SRCAP, TCF20, CHMP2B, SLC1A1, RNU4-2, FKBP6, AMOTL1, RFX7, SCN1A, GRIA2, TKT,
CHD8, GTF2IRD2, TOR1A, PPM1D, CHD5, GTF2I, MOCS3, ARID2, HTT, SCN8A, NLGN1, OCA2, SCN2A, SLC2A3, POGZ, USP9X, GRN, YWHAG, CLCN4, LIMK1, STX1B, SLC13A1, DRD2, AUTS2, SIN3A,
NCF1, DPF2, SYNGAP1, EP300, SLITRK2, MAP1B, PITRM1, EHMT1, KDM6B, GATAD2B, SLC35C1, CBS, ZSWIM6, BCR, ASH1L, CREBBP, ADNP, BUD23, ACBD6, MAPT, CLIP2, PTCHD1, RNU5B-1, ZBTB20, BAZ1B,
PAH, NTRK1, FMR1, SGCE, XK, TBX1, FMO3, CLCN3, RFC2, BRD4, TRIO, STX1A, PPP2R5C, PANK2, UBE2A, HDC, HNRNPC, CTCF, VPS16, PDZD8, IMPDH2, TTC19, GCH1
